microRNA set: triglyceride acyl-chain remodeling (GO:0036153)
Species: Mus musculus
Database: miEAA, GO Annotations indirect mature

microRNAs (20):
mmu-miR-10b-5p, mmu-miR-876-5p, mmu-miR-466p-3p, mmu-miR-466l-3p, mmu-miR-466c-3p, mmu-miR-665-3p, mmu-miR-1199-5p, mmu-miR-10a-5p, mmu-miR-298-5p, mmu-miR-339-5p, mmu-miR-709, mmu-miR-453, mmu-miR-706, mmu-miR-3066-5p, mmu-miR-376c-3p, mmu-miR-804, mmu-miR-3082-5p, mmu-miR-466b-3p, mmu-miR-1195, mmu-miR-3089-5p
